Cholesterol Biosynthesis
Mus musculus, miEAA, miRPathDB WikiPathways mature

microRNAs (1):
mmu-miR-339-3p
